Curated Gene Ontology annotations of one organism
Evidence codes: ISS sequence or structural similarity

mitochondrial inner membrane (cellular component, GO:0005743)
- MT-CYB (Cytochrome b): located in, ISS

Organism: Lepilemur dorsalis
